prazosin
Homo sapiens, DSigDB

Evidence: approved drug, ChEMBL activity

Targets (2):
- CYP3A4 (cytochrome P450 family 3 subfamily A member 4): Potency 12589.3 nM
- HSD17B10 (hydroxysteroid 17-beta dehydrogenase 10): Potency 12589.3 nM; Potency 15848.9 nM
